# mammary mesenchyme

Organism: Mus musculus
Source: Alliance of Genome Resources curated wild-type expression
Aspect: anatomical structure

Genes expressed here (33):
- Vim (vimentin): (TS22, immunohistochemistry) PMID:33132190
- Erbb4 (erb-b2 receptor tyrosine kinase 4): (TS21, immunohistochemistry) PMID:16140987
- Ptch1 (patched 1): (TS24, RNA in situ) PMID:14623238
- Ar (androgen receptor): (TS26, RNA in situ) PMID:9533962; (TS25, immunohistochemistry) PMID:11735006; 4 more
- Smad9 (SMAD family member 9): (TS21, immunohistochemistry) PMID:22509524
- Bmp4 (bone morphogenetic protein 4): (TS21, RNA in situ) PMID:8787747
- Nrg4 (neuregulin 4): (TS22, immunohistochemistry) PMID:17960183; (TS21, immunohistochemistry) PMID:17960183
- Esr2 (estrogen receptor 2 (beta)): (TS22, RNA in situ) PMID:10330493
- Plpp3 (phospholipid phosphatase 3): (TS24, knock-in reporter) PMID:19123136; (TS21, knock-in reporter) PMID:19123136; 1 more
- Ntrk2 (neurotrophic tyrosine kinase, receptor, type 2): (TS21, immunohistochemistry) PMID:30628891
- Gli3 (GLI-Kruppel family member GLI3): (TS21, RNA in situ) PMID:22046263
- Hmga2 (high mobility group AT-hook 2): (TS22, immunohistochemistry) PMID:23307470
- Dact1 (dishevelled-binding antagonist of beta-catenin 1): (TS22, knock-in reporter) PMID:24681206
- Cdh2 (cadherin 2): (TS22, immunohistochemistry) PMID:33132190
- Erbb2 (erb-b2 receptor tyrosine kinase 2): (TS22, immunohistochemistry) PMID:17960183; (TS21, immunohistochemistry) PMID:17960183
- Smad5 (SMAD family member 5): (TS21, immunohistochemistry) PMID:22509524
- Lef1 (lymphoid enhancer binding factor 1): (TS21, immunohistochemistry) PMID:22509524; (TS22, immunohistochemistry) PMID:14623238; 1 more
- Tac1 (tachykinin 1): (TS22, RNA in situ) PMID:7545574; (TS21, RNA in situ) PMID:7545574; 1 more
- Pdgfra (platelet derived growth factor receptor, alpha polypeptide): (TS22, RNA in situ) PMID:1451656
- Mme (membrane metallo endopeptidase): (TS22, RNA in situ) PMID:7545574
- Fn1 (fibronectin 1): (TS22, immunohistochemistry) PMID:3912457; (TS26, immunohistochemistry) PMID:3912457; 1 more
- Tubb3 (tubulin, beta 3 class III): (TS22, immunohistochemistry) PMID:30628891; (TS21, immunohistochemistry) PMID:30628891
- Rspo1 (R-spondin 1): (TS23, RNA in situ) PMID:17035101
- Ccnd1 (cyclin D1): (TS24, immunohistochemistry) PMID:14623238; (TS22, immunohistochemistry) PMID:14623238
- Id1 (inhibitor of DNA binding 1, HLH protein): (TS21, RNA in situ) PMID:22509524
- Ltbp1 (latent transforming growth factor beta binding protein 1): (TS24, knock-in reporter) PMID:24262428; (TS25, knock-in reporter) PMID:24262428; 1 more
- Mir206 (microRNA 206): (TS21, RNA in situ) PMID:23733266
- Tnc (tenascin C): (TS23, immunohistochemistry) PMID:10409496
- Rarb (retinoic acid receptor, beta): (TS21, immunohistochemistry) PMID:22387209
- Twist1 (twist basic helix-loop-helix transcription factor 1): (TS22, RNA in situ) PMID:8573722
- Smad1 (SMAD family member 1): (TS21, immunohistochemistry) PMID:22509524
- Esr1 (estrogen receptor 1 (alpha)): (TS21, RNA in situ) PMID:9256346
- Fgf7 (fibroblast growth factor 7): (TS22, RNA in situ) PMID:7655084; (TS24, RNA in situ) PMID:7655084

Identifier: EMAPA:17761
Parent terms: is a integumental system mesenchyme; part of mammary gland; part of mammary gland primordium
